ketone body catabolic process
Escherichia coli K-12, Gene Ontology annotations

The chemical reactions and pathways resulting in the breakdown of ketone bodies, any one of the three substances: acetoacetate, D-3-hydroxybutyrate (beta-hydroxybutyrate) or acetone. Ketone bodies can be used as an energy source as an alternative to glucose. Utilization of ketone bodies in peripheral tissues involves conversion of acetoacetate to acetoacetyl-CoA, which is then converted to two molecules of acetyl-CoA.

Identifier: GO:0046952
Synonyms: ketolysis; ketone body breakdown; ketone body catabolism; ketone body degradation; utilization of ketone bodies
Parent terms: is a small molecule catabolic process; is a fatty acid derivative catabolic process
Aspect: biological process
Evidence codes: IEA electronic annotation

Genes annotated directly (1):
- ydiF (putative acetate-CoA transferase YdiF): involved in, IEA
